microRNA set: olfactory nerve formation (GO:0021628)
Species: Mus musculus
Database: miEAA, GO Annotations indirect mature

microRNAs (12):
mmu-miR-1b-5p, mmu-miR-297b-3p, mmu-miR-3076-5p, mmu-miR-466a-3p, mmu-miR-466b-3p, mmu-miR-466c-3p, mmu-miR-466d-3p, mmu-miR-466e-3p, mmu-miR-466m-3p, mmu-miR-466o-3p, mmu-miR-466p-3p, mmu-miR-467g
